# inositol-1,3,4-trisphosphate 6-kinase activity (GO:0052725)

Organism: Homo sapiens
Source: miEAA, GO Annotations indirect mature

microRNAs (6):
hsa-miR-6746-3p hsa-miR-218-5p hsa-miR-4537 hsa-miR-6872-3p hsa-miR-421 hsa-miR-6744-5p
